Organism: Bos taurus
Source: Gene Ontology annotations
Aspect: biological process
Evidence codes: IEA electronic annotation

Genes annotated directly (1):
- EDNRA (endothelin receptor type A): involved in, IEA

Further genes annotated to more specific terms (7):
- MESP1 (mesoderm posterior bHLH transcription factor 1)
- GATA6 (GATA binding protein 6)
- PROX1 (prospero homeobox 1)
- NOG (noggin)
- BMP10 (bone morphogenetic protein 10)
- ENG (endoglin)
- SHOX2 (SHOX homeobox 2)

GO term: atrial cardiac muscle tissue development
The process whose specific outcome is the progression of cardiac muscle of the atrium over time, from its formation to the mature structure.
Identifier: GO:0003228
Synonyms: atrial myocardium development
Parent terms: is a cardiac muscle tissue development
Child terms with annotated genes: sinoatrial node development (3); atrial cardiac muscle tissue morphogenesis (4)
